Organism: Rattus norvegicus
Source: Rat Genome Database disease ontology annotations
Evidence codes: ISO sequence orthology

Genes annotated directly (1):
- Lsm1 (LSM1 homolog, mRNA degradation associated): ISO from OMIM; ISO from ClinVar PMID:25741868

Disease: FICUS syndrome
An autosomal recessive intellectual developmental disorder characterized by dysmorphic facial features, impaired intellectual development, and multisystem features including cardiovascular, urogenital, skeletal, gastrointestinal, and ophthalmologic abnormalities that has material basis in homozygous mutation in the LSM1 gene on chromosome 8p11.
Identifier: DOID:0070793
Synonyms: facial dysmorphism, impaired intellectual development, and cardiac, urogenital, and skeletal anomalies; FICUS
Parent terms: is a autosomal recessive intellectual developmental disorder; is a bone development disease; is a heart disease; is a Facies; is a Urogenital Abnormalities
